Organism: Mus musculus
Source: Gene Ontology annotations
Aspect: biological process
Evidence codes: IDA direct assay; IEA electronic annotation; IMP mutant phenotype; ISO sequence orthology; ISS sequence or structural similarity

Genes annotated directly (7):
- Fmr1 (fragile X messenger ribonucleoprotein 1): involved in, ISS; ISO
- Pum1 (pumilio RNA-binding family member 1): involved in, ISS; IEA; ISO
- Tial1 (Tia1 cytotoxic granule-associated RNA binding protein-like 1): involved in, ISO
- Fxr1 (FMR1 autosomal homolog 1): involved in, ISS; IEA; ISO
- Pum2 (pumilio RNA-binding family member 2): involved in, ISO
- Trim71 (tripartite motif-containing 71): acts upstream of or within, IDA PMID:19898466; IMP PMID:19898466
- Zfp36 (zinc finger protein 36): involved in, ISS; IEA; ISO

Further genes annotated to more specific terms (5):
Bmp4 Dgcr8 Ripk1 Tgfb1 Trub1

GO term: positive regulation of miRNA-mediated gene silencing
A process that activates or increases the frequency, rate or extent of gene silencing by a microRNA (miRNA).
Identifier: GO:2000637
Synonyms: positive regulation of gene silencing by miRNA; positive regulation of microRNA-mediated gene silencing
Parent terms: is a regulation of miRNA-mediated gene silencing; is a positive regulation of post-transcriptional gene silencing by RNA
Regulates: positively regulates miRNA-mediated post-transcriptional gene silencing
Child terms with annotated genes: positive regulation of miRNA processing (5)
